Organism: Homo sapiens
Source: Human Protein Atlas

Genes (45):
DDIT3, PIGBOS1, ATF6B, SERP2, YOD1, MANF, ATF6, HERPUD1, EDEM1, MFN2, TMEM129, CREB3L1, QRICH1, UBXN4, EDEM2, FBXO6, JKAMP, CREB3, XBP1, TMBIM6, ERP27, ERN1, EDEM3, SERP1, FAF2,
CREB3L3, DAB2IP, HERPUD2, CREBRF, FICD, THBS4, DNAJB9, DNAJC3, CREB3L2, DERL1, KBTBD6, TRAM1, CREB3L4, EIF2AK3, UBE2J2, PARP16, CHAC1, VAPB, DERL2, THBS1

Gene class: Unfolded protein response
